# tranilast

Organism: Homo sapiens
Source: DSigDB
Evidence: ChEMBL activity

Targets (6):
- ATAD5 (ATPase family AAA domain containing 5): Potency 1635.3 nM
- HPGD (15-hydroxyprostaglandin dehydrogenase): Potency 14125.4 nM
- NPC1 (NPC intracellular cholesterol transporter 1): Potency 1412.5 nM
- PKM (pyruvate kinase M1/2): Potency 19952.6 nM
- RAB9A (RAB9A, member RAS oncogene family): Potency 891.3 nM
- TP53 (tumor protein p53): Potency 12589.3 nM
